Organism: Caenorhabditis elegans
Source: WormEnrichr library Coexpression Predicted GO Biological Process 2018
Set type: genes predicted for the term from their co-expression with genes already linked to it

Genes (70):
sex-1, spr-3, top-2, ctr-9, jmjd-2, cht-1, emb-5, hlh-2, brc-1, mcm-7, bub-3, kle-2, spat-3, kbp-2, ubc-3, acin-1, tba-1, F33H2.3, his-72, lin-37, top-1, gei-4, tam-1, zen-4, pig-1,
pola-1, ung-1, lin-54, asd-1, cyk-4, rfc-3, pcn-1, hcp-6, rsp-2, sas-6, dpy-27, mdt-18, ztf-11, dpy-26, sld-5, swsn-1, swan-1, mig-14, efl-1, hel-1, cpf-2, let-418, pbrm-1, chaf-1, cec-4,
set-1, cyb-1, rsp-6, nrde-3, lin-53, unc-37, sdc-1, cdl-1, dpff-1, ani-1, mrg-1, ash-2, alg-2, hrpa-1, lin-65, ham-3, rsp-4, mis-12, ced-9, cdt-1

Gene list: ATP-dependent chromatin remodeling (GO:0043044)
